perinuclear endoplasmic reticulum lumen
Macaca mulatta, Gene Ontology annotations

The volume enclosed by the membranes of the perinuclear endoplasmic reticulum.

Identifier: GO:0099020
Parent terms: is a endoplasmic reticulum lumen; part of perinuclear endoplasmic reticulum
Aspect: cellular component
Evidence codes: IEA electronic annotation

Genes annotated directly (1):
- CLU (clusterin): located in, IEA
